GO term: mitochondrial membrane organization
Species: Gallus gallus
Database: Gene Ontology annotations
Description: A process that is carried out at the cellular level which results in the assembly, arrangement of constituent parts, or disassembly of a mitochondrial membrane, either of the lipid bilayer surrounding a mitochondrion.
Identifier: GO:0007006
Synonyms: mitochondrial membrane organisation
Parent terms: is a mitochondrion organization; is a membrane organization
Child terms with annotated genes: inner mitochondrial membrane organization (30); outer mitochondrial membrane organization (5); protein insertion into mitochondrial membrane (8)
Aspect: biological process
Evidence codes: IEA electronic annotation

Genes annotated directly (3):
- CHCHD10 (coiled-coil-helix-coiled-coil-helix domain containing 10): involved in, IEA
- PRELID3B (PRELI domain containing 3B): involved in, IEA
- MFN2 (mitofusin 2): involved in, IEA

Further genes annotated to more specific terms (32):
- AGK (acylglycerol kinase)
- APOO (apolipoprotein O)
- APOOL (apolipoprotein O like)
- BCS1L (BCS1 homolog, ubiquinol-cytochrome c reductase complex chaperone)
- C19orf70 (chromosome 19 open reading frame 70)
- CHCHD3 (coiled-coil-helix-coiled-coil-helix domain containing 3)
- CHCHD6 (coiled-coil-helix-coiled-coil-helix domain containing 6)
- CIBAR1 (CBY1 interacting BAR domain containing 1)
- COX18 (COX18, cytochrome c oxidase assembly factor)
- DNAJC11 (DnaJ heat shock protein family (Hsp40) member C11)
- FAM210A (family with sequence similarity 210 member A)
- GHITM (growth hormone inducible transmembrane protein)
- IMMT (inner membrane mitochondrial protein)
- LETM1 (leucine zipper and EF-hand containing transmembrane protein 1)
- MAIP1 (matrix AAA peptidase interacting protein 1)
- MTCH1 (mitochondrial carrier 1)
- MTX3 (metaxin 3)
- NME3 (NME/NM23 nucleoside diphosphate kinase 3)
- OMA1 (OMA1 zinc metallopeptidase)
- OPA1 (OPA1, mitochondrial dynamin like GTPase)
- OXA1L (OXA1L mitochondrial inner membrane protein)
- ROMO1 (reactive oxygen species modulator 1)
- SAMM50 (SAMM50 sorting and assembly machinery component)
- SLC25A46 (solute carrier family 25 member 46)
- TIMM10 (translocase of inner mitochondrial membrane 10)
- TIMM10B (translocase of inner mitochondrial membrane 10B)
- TIMM13 (translocase of inner mitochondrial membrane 13)
- TIMM22 (translocase of inner mitochondrial membrane 22)
- TIMM8A (translocase of inner mitochondrial membrane 8A)
- TIMM9 (translocase of inner mitochondrial membrane 9)
- TMEM11 (transmembrane protein 11)
- TOMM70 (translocase of outer mitochondrial membrane 70)
